Organism: Homo sapiens
Source: Harmonizome dataset Pathway Commons Protein-Protein Interactions
Set type: interacting protein
Association: protein-protein associations from low-throughput or high-throughput protein-protein interaction data
Measurement: association by data aggregation

Genes (186):
PPP2R2D, CCT4, HOXC9, DYNC2H1, MAP2K2, ARHGEF2, TUBB6, PEX19, DCTN1, PARK7, NUDT7, HAO2, TUBA1B, SSTR5, DMWD, NUP188, IDE, AMACR, GFM1, SLC27A2, DDO, RAD54L2, ECI2, BAAT, CSNK2A1,
IDH1, FAR1, LARP7, DYNC1H1, SART1, NUDT3, PPP2R2C, CNOT1, TBC1D4, RANBP6, C11orf58, IQGAP2, HACL1, IQGAP1, TTLL12, MEPCE, DDX24, HAO1, PIPOX, RRBP1, PLS3, SCARB1, POT1, TUBB2A, PSME3IP1,
AGXT, HSDL2, GSTK1, PARP1, GYS1, ACOT8, NUP93, DECR2, TUBB, TUBB4B, NUDT19, SLX1B, ABCD3, HSD17B4, PEX2, AHCYL2, TYSND1, CCT8, ACOT2, ACOX3, PTGR3, ACOT4, DHRS4, CCT2, PEX13,
HMGCL, ATAD1, CAT, MICU1, LRRC1, PEX7, USP9X, SCP2, PEX16, SLC5A3, NOS2, ATM, ALKBH2, AKAP11, FIS1, POLR2G, EHHADH, TUBB3, ANKRD17, PEX14, MRPL41, RNF138, PDZK1, PECR, PEX1,
MRPL9, LRPPRC, UBE2O, TUBB4A, CCT7, TCOF1, TUBB8, MRPS21, MRPS16, TUBG2, MRPL15, SDE2, HSPA1B, MRPS31, ECH1, PRPF31, CSNK2B, HOXB9, DNAJC9, CRAT, MRPS11, UBR5, FTO, DAO, CNN3,
EPHX2, PEX12, SIRT3, CTTN, DEPDC7, PRDX5, MRPL44, ZNF282, SLX4, FARSB, TUBA4A, IMPDH2, UBA5, BRCA1, TCP1, AASDHPPT, PPM1G, DNM2, RNH1, GFM2, TK1, MRPL58, PEX3, CNP, SCRIB,
TTC1, HOXA7, ACAD11, LONP2, CHEK1, TINF2, GPHN, CROT, MPV17, ACOX1, TUBA1A, GNPAT, HCFC1, DNM1L, GPATCH4, CWC15, UBC, PEX10, ATG7, TUBB2B, ACOX2, KIF11, RANGAP1, PIN1, MLYCD,
SNUPN, TCP11L1, NRDC, EPB41L3, GPN3, CCT6A, PAOX, AGPS, PDCD2L, ACD, CCT5

Gene list: PEX5
peroxisomal biogenesis factor 5. The product of this gene binds to the C-terminal PTS1-type tripeptide peroxisomal targeting signal (SKL-type) and plays an essential role in peroxisomal protein import. Peroxins (PEXs) are proteins that are essential for the assembly of functional peroxisomes. The peroxisome biogenesis disorders (PBDs) are a group of genetically heterogeneous autosomal recessive, lethal diseases characterized by multiple defects in peroxisome function. The peroxisomal biogenesis disorders are a heterogeneous group with at least 14 complementation groups and with more than 1 phenotype being observed in cases falling into particular complementation groups. Although the clinical features of PBD patients vary, cells from all PBD patients exhibit a defect in the import of one or more classes of peroxisomal matrix proteins into the organelle. Defects in this gene are a cause of neonatal adrenoleukodystrophy (NALD), a cause of Zellweger syndrome (ZWS) as well as may be a cause of infantile Refsum disease (IRD). Alternatively spliced transcript variants encoding different isoforms have been identified. [provided by RefSeq, Oct 2008] (NCBI Entrez Gene Database, 5830)
Link: http://www.ncbi.nlm.nih.gov/gene/5830
